# Thanatophoric Dysplasia, Type I

Organism: Homo sapiens
Source: Rat Genome Database disease ontology annotations
Evidence codes: EXP inferred from experiment; IAGP association of genotype and phenotype

Genes annotated directly (1):
- FGFR3 (fibroblast growth factor receptor 3): EXP from CTD; IAGP from OMIM; IAGP from ClinVar PMID:10; 6 more

Identifier: DOID:9008968
Synonyms: lethal short-limbed platyspondylic dwarfism, San Diego type; Platyspondylic Lethal Skeletal Dysplasia, San Diego Type; TD; TD1; thanatophoric dysplasia type 1
Parent terms: is a thanatophoric dysplasia
